Structure: mushroom body beta lobe slice 2
Species: Drosophila melanogaster
Database: Alliance of Genome Resources curated wild-type expression
Description: Distal-most slice of the mushroom body beta lobe.
Identifier: FBbt:00100281
Synonyms: beta lobe 2; beta2; beta2 compartment; mushroom body beta lobe segment 2; mushroom body beta lobe tip
Parent terms: is a mushroom body beta lobe slice

Genes expressed here (1):
- DAT (Dopamine transporter): (adult stage, in situ reporter) PMID:26627257
